long photoreceptor outer segment
Mus musculus, Mouse Genome Informatics, Mammalian Phenotype annotations of single-gene genotypes

increased length of the photoreceptor region that is rich in the visual pigment rhodopsin

Identifier: MP:0020812
Synonyms: elongated photoreceptor outer segment; increased photoreceptor outer segment length
Parent terms: is a abnormal photoreceptor outer segment size
Child terms with annotated genes: long retina cone cell outer segment (1)

Genes whose perturbation gives this phenotype (1):
- Cerkl (ceramide kinase-like): Cerkl<em1Gmar>/Cerkl<tm1.1Geno> PMID:32658961

Further genes annotated to more specific terms (1):
Rab28
